# negative regulation of phagocytosis, engulfment (GO:0060101)

Organism: Mus musculus
Source: miEAA, GO Annotations indirect mature

microRNAs (44):
- mmu-miR-105
- mmu-miR-10a-5p
- mmu-miR-10b-5p
- mmu-miR-1194
- mmu-miR-129-1-3p
- mmu-miR-129-2-3p
- mmu-miR-150-5p
- mmu-miR-1896
- mmu-miR-24-3p
- mmu-miR-291a-3p
- mmu-miR-291a-5p
- mmu-miR-291b-5p
- mmu-miR-294-3p
- mmu-miR-295-3p
- mmu-miR-302a-3p
- mmu-miR-302b-3p
- mmu-miR-302d-3p
- mmu-miR-3064-5p
- mmu-miR-3085-3p
- mmu-miR-3087-3p
- mmu-miR-30a-5p
- mmu-miR-30b-5p
- mmu-miR-30c-5p
- mmu-miR-30d-5p
- mmu-miR-30e-5p
- mmu-miR-3102-5p
- mmu-miR-3106-5p
- mmu-miR-3110-5p
- mmu-miR-339-5p
- mmu-miR-3470b
- mmu-miR-3471
- mmu-miR-384-5p
- mmu-miR-431-5p
- mmu-miR-432
- mmu-miR-470-5p
- mmu-miR-5101
- mmu-miR-5125
- mmu-miR-5127
- mmu-miR-546
- mmu-miR-653-5p
- mmu-miR-669e-5p
- mmu-miR-690
- mmu-miR-706
- mmu-miR-713
